Transcription factor: HNF1B (HNF1 homeobox B)
Species: Homo sapiens
Database: ChEA3, ARCHS4 co-expression library
Content: the 300 genes whose expression follows the factor's most closely across public RNA-seq samples

Co-expressed genes (300):
ANXA4, SLC3A1, OR7E55P, CFTR, NEURL3, CLDN1, CYS1, SERPINA3, OR7E59P, DCDC2, EPCAM, LAD1, SERPINA5, OCLN, HNF4A, SCTR, GPR35, PRSS8, SPINT1, SLC4A4, KIF12, MMP7, ELF3, CLDN2, HKDC1,
LIPH, GPX2, SULT1A1, DEFB1, RPS3AP46, TMCO5A, GGT1, PKHD1, HMGN1P14, MTHFD2P1, CX3CL1, ZNF66, CDKL1, DNAJC5B, F2RL1, SLC44A3, CDH16, KRT8P49, PLPP2, CHDH, KRT8P19, NR5A2, KRT8P8, FXYD2, FGFR4,
EFCAB8, PDGFA, SERPING1, TMC4, TRPV6, PCNX2, SDC4, RBM47, CLDN7, DNAJC22, RHPN2, HSD17B2, ABCC3, KIAA2012, FSTL3, GCNT3, TBX2, KCNA7, IHH, ANKS4B, MARVELD2, PGBD4, MST1L, ZC3H12A, GSTT1,
EPS8L2, ALG14, SLC22A2, CLDN4, KCNJ16, KRT8P11, AICDA, RPGRIP1, CGN, CRYZ, PTGR1, RND1, SFRP5, BCL10, TM4SF1, KRT8P37, TINAG, MYO3B, KRT8P17, GPRC5C, ANXA3, LRRC37A, KRT8P14, CRB3, ADRB1,
CLDN23, KAAG1, MARVELD3, SCUBE1, DCUN1D3, VCAM1, CUBN, CFI, GATA6, USH1C, AQP2, CLDN3, SERPINA1, UNC5CL, PAX8, NCOA7, TACSTD2, GPR85, PCDHB1, KRT18P24, MUC6, FAM3B, ARSL, PRSS22, VTCN1,
PDZK1IP1, GGT6, MALL, KIAA1217, GIPC2, RPS2P45, BCDIN3D, ZSWIM1, CLDN10, SLC15A1, PCBD1, CYSTM1, KLLN, KRT18P1, CA4, TGFA, ZNF688, UBTFL9, LPIN3, HAVCR1, WDR72, TRIM72, B4GALT1, BAIAP2L1, UMOD,
APOA1, AFMID, PPIL6, SMIM22, CHMP4C, ERICH5, RGL3, SLC17A4, RNF128, KRTAP5-4, CYP3A5, CYCSP35, HPN, MACC1, HABP2, KRT18P45, CYP2T1P, NPHS2, MIA2, RASSF6, EMX2, KRT8P9, TNFRSF12A, WWC1, LSR,
TSPAN15, APOL1, MOGAT3, CYB5A, UBD, ARSD, SERAC1, CTSH, SCNN1A, RAB25, PPARA, RREB1, KRT18P65, SLC17A3, GBP1P1, GJB1, SGK2, BPNT1, DHRS3, KCNK5, CHP1, SLC13A5, ACAA2, CLCNKB, FGF18,
VTN, KRT8P45, SYAP1, ARHGAP8, MS4A10, RNASEH2B, MACROD2, TESC, SERPINA4, PAX2, SPP1, ERBB3, RIPK4, SLC12A1, PPM1N, PTPN3, KCNJ1, SPINT2, KRT8P3, TRPM4, TSPAN8, LRRN4, OR2I1, GPLD1, CD70,
SUZ12P1, RHD, GLIS3, CXCL2, HSD11B2, HOGA1, AP1M2, NIFKP4, SEMA4G, SLC41A2, RAB17, HK1, LRRC19, SGPP2, EPS8L3, PAQR5, KRT8P22, C6, KRT8P18, CDH1, POU2F3, HMGCS2, CCL2, KAZN, KRT18P21,
S100A10, CFAP221, F11R, CD40, TLCD2, ZNF578, CDC42EP1, HOOK2, NECTIN4, KRT8P6, STAP2, KRT18P10, NCMAP, KIF3B, NIPAL1, KRT18P23, PLA1A, LGALS4, HDHD3, SLC34A1, TMPRSS2, FUT2, KRT19, SCNN1G, TMEM265,
CACNA1A, SAMD12, MTPN, TMEM45B, TTC22, FKBP9P1, PRR15L, FMO5, FTH1P10, CFB, GAL3ST1, TNFRSF21, HYAL1, DENND2C, ZBTB20, KRT8P24, PDE11A, GNAI2, EFNA1, SFI1, CCNC, ZNF414, CLCNKA, MUC20, UGT3A1
